visual system development
Canis lupus familiaris, Gene Ontology annotations

The process whose specific outcome is the progression of the visual system over time, from its formation to the mature structure, including the eye, parts of the central nervous system (CNS) involved in processing of visual inputs, and connecting nerve pathways.

Identifier: GO:0150063
Parent terms: is a sensory system development
Child terms with annotated genes: eye development (129); vertebrate eye-specific patterning (2)
Aspect: biological process
Evidence codes: IEA electronic annotation

Genes annotated directly (1):
- P2RY12 (purinergic receptor P2Y12): involved in, IEA

Further genes annotated to more specific terms (131):
A0A8I3N3D5 ABCB5 ALDH1A3 ANGPTL7 ATF4 ATF6 ATOH7 BFSP1 BLOC1S3 BMP7 BMPR2 C12orf57 C1QA C3 CALB1 CEP290 CHD7 CLDN19 CLDN3 COL4A1 CPAMD8 CRB1 CRB2 CRYAA CRYBA1
CRYBA2 CRYBA4 CRYBB1 CRYBB2 CRYBB3 CRYBG3 CRYGA CRYGB CRYGC CRYGD CRYGN CRYGS DCX DRD2 DZANK1 EPHA2 FBN1 FBN2 FOXE3 FREM2 FZD4 FZD5 GDF3 HDAC1 HES5
HIPK2 HSF4 IFT122 INHBA KRT12 LAMA1 LCTL LHX1 LOC609894 LRP5 MAB21L1 MAB21L2 MAF MED1 MEIS1 MEIS2 MFAP2 MFAP5 NEUROD4 NF2 NHS NIPBL NRL OPN4 OPN5
PAX4 PAX6 PBX1 PBX2 PBX3 PDE6A PDE6B PDGFRA PDGFRB PHACTR4 PMEL POC5 PRICKLE1 PROM1 PROX1 PRSS56 PTF1A PXDN RD3 RDH13 RP1 RP1L1 RPGR RPGRIP1 RPGRIP1L
RS1 SAMD7 SAXO6 SCO2 SDK2 SH3PXD2B SIX3 SIX6 SLC1A1 SLC6A3 SMARCD3 SMG9 SOX11 SOX12 SOX4 SOX9 STRA6 TBC1D32 TBX2 TDRD7 TENM3 TFAP2B TGFB2 TH THY1
TMOD1 TWIST1 USH1C ZDHHC16 ZHX2 ZNF513
